Relations of Homo sapiens ZC3H8 in MSigDB transcription factor motif sets, through Pathway Commons

ZC3H8 has its expression controlled by NRF1.